pretectum
Danio rerio, Alliance of Genome Resources curated wild-type expression

Multi-tissue structure that is the dorsal part of the diencephalon, caudal to the telencephalon, rostral to the midbrain optic tectum; the major sensory input to the pretectum is visual. From The Laboratory Fish.

Identifier: ZFA:0000418
Parent terms: is a anatomical entity; is a multi-tissue structure; part of diencephalon
Child terms with annotated genes: central pretectum (5); pretectal periventricular nucleus (29); superficial pretectum (12)
Aspect: zebrafish anatomy

Genes expressed here (91):
- amigo1 (adhesion molecule with Ig like domain 1): (Pharyngula:Prim-5, immunohistochemistry) PMID:21527633
- arxa (aristaless related homeobox a): (Larval:Day 4, RNA in situ) PMID:22728160
- ascl1a (achaete-scute family bHLH transcription factor 1a): (Pharyngula:Prim-15, RNA in situ) PMID:19903880
- ascl1b (achaete-scute family bHLH transcription factor 1b): (Pharyngula:Prim-5, RNA in situ) PMID:10207138
- barhl1a (BarH like homeobox 1a): (Hatching:Pec-fin, RNA in situ) PMID:16448861; (Pharyngula:Prim-25, RNA in situ) PMID:16448861
- barhl1b (BarH like homeobox 1b): (Hatching:Pec-fin, RNA in situ) PMID:16448861; (Pharyngula:Prim-25, RNA in situ) PMID:16448861; 1 more
- barhl2 (BarH like homeobox 2): (Pharyngula:Prim-25, RNA in situ) PMID:16448861; (Hatching:Pec-fin, RNA in situ) PMID:16448861
- bdnf (brain derived neurotrophic factor): (Larval:Day 4, RNA in situ) PMID:24588510; (Hatching:Long-pec, RNA in situ) PMID:24588510; 1 more
- cadm1a (cell adhesion molecule 1a): (Hatching:Long-pec, RNA in situ) PMID:18095341
- cadm1b (cell adhesion molecule 1b): (Hatching:Long-pec, RNA in situ) PMID:18095341
- cadm2a (cell adhesion molecule 2a): (Hatching:Long-pec, RNA in situ) PMID:18095341
- cadm2b (cell adhesion molecule 2b): (Hatching:Long-pec, RNA in situ) PMID:18095341
- cadm3 (cell adhesion molecule 3): (Hatching:Long-pec, RNA in situ) PMID:18095341
- cadm4 (cell adhesion molecule 4): (Hatching:Long-pec, RNA in situ) PMID:18095341
- chrna6 (cholinergic receptor, nicotinic, alpha 6): (Larval:Protruding-mouth, RNA in situ) PMID:19301390; (Larval:Day 4, RNA in situ) PMID:19301390
- cnr1 (cannabinoid receptor 1): (Adult, RNA in situ) PMID:16368195; (Larval:Day 4, RNA in situ) PMID:16368195
- crhb (corticotropin releasing hormone b): (Larval:Day 5, RNA in situ) PMID:21209207
- dbx1a (developing brain homeobox 1a): (Larval:Protruding-mouth, RNA in situ) PMID:21688347
- dmbx1a (diencephalon/mesencephalon homeobox 1a): (Pharyngula:Prim-5, RNA in situ) PMID:17670791
- draxina (dorsal inhibitory axon guidance protein a): (Pharyngula:Prim-5, RNA in situ) PMID:22265871
- elmo1 (engulfment and cell motility 1 (ced-12 homolog, C. elegans)): (Larval:Protruding-mouth, RNA in situ) PMID:20466982
- emx2 (empty spiracles homeobox 2): (Larval:Day 4, RNA in situ) PMID:22728160
- foxp2 (forkhead box P2): (Adult, RNA in situ) PMID:16525940
- gad1b (glutamate decarboxylase 1b): (Larval:Day 4, RNA in situ) PMID:24374659
- gad2 (glutamate decarboxylase 2): (Larval:Day 4, RNA in situ) PMID:24374659
- gata3 (GATA binding protein 3): (Larval:Day 4, RNA in situ) PMID:22728160
- gdnfa (glial cell derived neurotrophic factor a): (Adult, immunohistochemistry) PMID:18072082
- gfod1 (Gfo/Idh/MocA-like oxidoreductase domain containing 1): (Adult, RNA in situ) PMID:32197942
- grm2b (glutamate metabotropic receptor 2b): (Larval:Protruding-mouth, RNA in situ) PMID:23047810; (Larval:Day 5, RNA in situ) PMID:23047810
- grm8a (glutamate metabotropic receptor 8a): (Larval:Protruding-mouth, RNA in situ) PMID:35769333; (Larval:Protruding-mouth, RNA in situ) PMID:23047810
- gsx1 (GS homeobox 1): (Pharyngula:Prim-5, RNA in situ) PMID:17670791; (Larval:Day 5, RNA in situ) PMID:36184733; 4 more
- helt (helt bHLH transcription factor): (Hatching:Long-pec, RNA in situ) PMID:22180728
- hlx1 (H2.0 like homeo box 1): (Pharyngula:Prim-5, RNA in situ) PMID:16980626
- hmgb1a (high mobility group box 1a): (Pharyngula:Prim-5, immunohistochemistry) PMID:21527633
- htr1aa (5-hydroxytryptamine receptor 1A a): (Pharyngula:Prim-5, RNA in situ) PMID:27703173; (Larval:Protruding-mouth, RNA in situ) PMID:18839395; 2 more
- htr2cl1 (5-hydroxytryptamine (serotonin) receptor 2C, G protein-coupled-like 1): (Hatching:Long-pec, RNA in situ) PMID:22521866
- id2a (inhibitor of DNA binding 2a): (Pharyngula:Prim-5, RNA in situ) PMID:23111152
- irx5a (iroquois homeobox 5a): (Pharyngula:Prim-5, RNA in situ) PMID:16217788
- itgav (integrin subunit alpha V): (Larval:Protruding-mouth, RNA in situ) PMID:17626277
- manf (mesencephalic astrocyte-derived neurotrophic factor): (Adult, RNA in situ) PMID:22898306
- mir219.1: (Larval:Day 5, RNA in situ) PMID:17711588
- ncam1b (neural cell adhesion molecule 1b): (Segmentation:20-25 somites, RNA in situ) PMID:11461158
- nes (nestin): (Hatching:Long-pec, RNA in situ) PMID:17651502; (Hatching:Long-pec, RNA in situ) PMID:25948585; 3 more
- nr2e1 (nuclear receptor subfamily 2, group E, member 1): (Pharyngula:Prim-5, RNA in situ) PMID:17127102; (Hatching:Long-pec, RNA in situ) PMID:17127102; 1 more
- nr2f1b (nuclear receptor subfamily 2, group F, member 1b): (Pharyngula:Prim-25, RNA in situ) PMID:17997606
- nr4a1 (nuclear receptor subfamily 4, group A, member 1): (Larval:Protruding-mouth, RNA in situ) PMID:18822380
- nr4a2a (nuclear receptor subfamily 4, group A, member 2a): (Larval:Protruding-mouth, RNA in situ) PMID:18822380; (Hatching:Long-pec, RNA in situ) PMID:18053265
- nr4a2b (nuclear receptor subfamily 4, group A, member 2b): (Hatching:Long-pec, RNA in situ) PMID:18053265; (Hatching:Long-pec, RNA in situ) PMID:18822380; 2 more
- nr4a3 (nuclear receptor subfamily 4, group A, member 3): (Larval:Protruding-mouth, RNA in situ) PMID:18822380
- ntsr1 (neurotensin receptor 1 (high affinity)): (Pharyngula:Prim-5, RNA in situ) PMID:25421126; (Hatching:Long-pec, RNA in situ) PMID:25421126
- opn5 (opsin 5): (Adult, RNA in situ) PMID:27167972
- oprd1a (opioid receptor, delta 1a): (Pharyngula:Prim-5, RNA in situ) PMID:18082336
- oprd1b (opioid receptor, delta 1b): (Adult, RNA in situ) PMID:17170080; (Pharyngula:Prim-5, RNA in situ) PMID:18082336
- oprk1 (opioid receptor, kappa 1): (Adult, RNA in situ) PMID:16842913
- oprl1 (opiate receptor-like 1): (Pharyngula:Prim-5, RNA in situ) PMID:19460625
- oprm1 (opioid receptor, mu 1): (Pharyngula:Prim-5, RNA in situ) PMID:18082336
- otx1 (orthodenticle homeobox 1): (Larval:Day 4, RNA in situ) PMID:22728160
- otx2b (orthodenticle homeobox 2b): (Pharyngula:Prim-15, RNA in situ) PMID:17670791; (Larval:Day 4, RNA in situ) PMID:22728160
- pax6a (paired box 6a): (Segmentation:26+ somites, RNA in situ) PMID:7946344; (Hatching:Long-pec, RNA in situ) PMID:25520628; 3 more
- pax7a (paired box 7a): (Pharyngula:Prim-5, RNA in situ) PMID:17670791; (Segmentation:20-25 somites, RNA in situ) PMID:17670791
- pcdh9 (protocadherin 9): (Hatching:Long-pec, RNA in situ) PMID:19616130; (Larval:Protruding-mouth, RNA in situ) PMID:19616130; 1 more
- pcp4a (Purkinje cell protein 4a): (Hatching:Long-pec, RNA in situ) PMID:16506201
- prkcaa (protein kinase C, alpha, a): (Larval:Day 5, RNA in situ) PMID:29341136
- prkcg (protein kinase C, gamma): (Larval:Day 5, RNA in situ) PMID:29341136
- prox1a (prospero homeobox 1a): (Larval:Days 7-13, RNA in situ) PMID:18331627; (Pharyngula:Prim-5, RNA in situ) PMID:18331627; 1 more
- prr12b (proline rich 12b): (Hatching:Long-pec, RNA in situ) PMID:38674426
- pth2ra (parathyroid hormone 2 receptor a): (Larval:Day 6, RNA in situ) PMID:41406966
- pth2rb (parathyroid hormone 2 receptor b): (Larval:Day 6, RNA in situ) PMID:41406966
- rxfp3.2b (relaxin family peptide receptor 3.2b): (Larval:Day 4, RNA in situ) PMID:24147554
- sema3aa (sema domain, immunoglobulin domain (Ig), short basic domain, secreted, (semaphorin) 3Aa): (Pharyngula:Prim-15, RNA in situ) PMID:17879313
- sema3fb (sema domain, immunoglobulin domain (Ig), short basic domain, secreted, (semaphorin) 3Fb): (Hatching:Pec-fin, RNA in situ) PMID:17879313; (Pharyngula:Prim-25, RNA in situ) PMID:17879313
- sema3gb (sema domain, immunoglobulin domain (Ig), short basic domain, secreted, (semaphorin) 3Gb): (Pharyngula:Prim-25, RNA in situ) PMID:17879313
- septin3 (septin 3): (Adult, RNA in situ) PMID:28261064
- septin5a (septin 5a): (Adult, RNA in situ) PMID:28261064
- septin5b (septin 5b): (Adult, RNA in situ) PMID:28261064
- shha (sonic hedgehog signaling molecule a): (Pharyngula:Prim-5, RNA in situ) PMID:17024299
- slc18a2 (solute carrier family 18 member 2): (Larval:Day 4, RNA in situ) PMID:18164283
- slc6a3 (solute carrier family 6 member 3): (Larval:Protruding-mouth, RNA in situ) PMID:17481897; (Larval:Day 5, RNA in situ) PMID:19070682; 3 more
- smad3b (SMAD family member 3b): (Pharyngula:Prim-25, RNA in situ) PMID:12112463
- sox11b (SRY-box transcription factor 11b): (Pharyngula:Prim-5, RNA in situ) PMID:10741422
- syn1 (synapsin I): (Larval:Protruding-mouth, RNA in situ) PMID:25239370
- tcf7l2 (transcription factor 7 like 2): (Hatching:Long-pec, RNA in situ) PMID:12204269
- th (tyrosine hydroxylase): (Hatching:Long-pec, RNA in situ) PMID:18638558; (Larval:Protruding-mouth, RNA in situ) PMID:35350973; 31 more
- tph2 (tryptophan hydroxylase 2 (tryptophan 5-monooxygenase)): (Adult, RNA in situ) PMID:17304529; (Adult, immunohistochemistry) PMID:17304529
- trpc3 (transient receptor potential cation channel, subfamily C, member 3): (Hatching:Long-pec, RNA in situ) PMID:24038627
- txnb (thioredoxin b): (Hatching:Long-pec, RNA in situ) PMID:31310794
- uncx (UNC homeobox): (Segmentation:26+ somites, RNA in situ) PMID:31193955; (Pharyngula:Prim-5, RNA in situ) PMID:31193955
- uncx4.1 (Unc4.1 homeobox (C. elegans)): (Pharyngula:Prim-15, RNA in situ) PMID:31193955
- wnt7aa (wingless-type MMTV integration site family, member 7Aa): (Segmentation:20-25 somites, RNA in situ) PMID:21300182
- zic1 (zic family member 1 (odd-paired homolog, Drosophila)): (Larval:Day 4, RNA in situ) PMID:22728160
- zic2a (zic family member 2 (odd-paired homolog, Drosophila), a): (Segmentation:5-9 somites, RNA in situ) PMID:18358464; (Segmentation:10-13 somites, RNA in situ) PMID:18358464

Further genes annotated to more specific terms (22):
- adipor1a (adiponectin receptor 1a)
- adipor1b (adiponectin receptor 1b)
- adipor2 (adiponectin receptor 2)
- adra2a (adrenoceptor alpha 2A)
- creb1a (cAMP responsive element binding protein 1a)
- cxcl12a (C-X-C motif chemokine ligand 12a)
- dre-mir-153a (microRNA 153a)
- gfap (glial fibrillary acidic protein)
- grm8b (glutamate metabotropic receptor 8b)
- htr1ab (5-hydroxytryptamine receptor 1A b)
- id3 (inhibitor of DNA binding 3)
- id4 (inhibitor of DNA binding 4)
- kiss1ra (KISS1 receptor a)
- mir34a (microRNA 34a)
- mir92b (microRNA 92b)
- nos1 (nitric oxide synthase 1 (neuronal))
- pcdh19 (protocadherin 19)
- pink1 (PTEN induced kinase 1)
- rbfox1 (RNA binding fox-1 homolog 1)
- rpe65b (retinoid isomerohydrolase RPE65 b)
- slc6a4a (solute carrier family 6 member 4a)
- zbtb18 (zinc finger and BTB domain containing 18)
